isoflavones
Homo sapiens, Harmonizome dataset GeneRIF Biological Term Annotations

Any isoflavonoid with a 3-aryl-1-benzopyran-4-one (3-aryl-4H-chromen-4-one) skeleton and its substituted derivatives. (Chemical Entities of Biological Interest Ontology, CHEBI_38757)

Set type: biological term
Association: gene-biological term associations from literature-supported statements describing functions of genes
Measurement: association by literature curation

Genes (11):
CDKN2A ESR2 IL6 MGMT NR1I2 RARA TAS2R14 TAS2R39 TNFRSF11B UGT1A1 UGT1A9
